# GGUGUGA

Organism: Mus musculus
Source: miEAA, miRBase Seed family mature

microRNAs (1):
- mmu-miR-1188-5p
